regulation of membrane lipid distribution
Homo sapiens, Gene Ontology annotations

Any process that modulates the proportions or spatial arrangement of lipids in a cellular membrane.

Identifier: GO:0097035
Parent terms: is a membrane organization; is a regulation of biological quality
Child terms with annotated genes: lipid translocation (68); regulation of phospholipid translocation (5)
Aspect: biological process
Evidence codes: IBA biological aspect of ancestor; IDA direct assay; IEA electronic annotation; IMP mutant phenotype; ISS sequence or structural similarity

Genes annotated directly (6):
- ATP11A (ATPase phospholipid transporting 11A): involved in, IMP PMID:34403372
- GBA2 (glucosylceramidase beta 2): involved in, ISS; IEA
- PRELID1 (PRELI domain containing 1): involved in, IDA PMID:23931759
- TLCD1 (TLC domain containing 1): involved in, IMP PMID:30509349; IBA
- TLCD2 (TLC domain containing 2): involved in, IMP PMID:30509349; IBA
- TRIAP1 (TP53 regulated inhibitor of apoptosis 1): involved in, IMP PMID:23931759

Further genes annotated to more specific terms (69):
- TMEM63B (transmembrane protein 63B)
- ABCA12 (ATP binding cassette subfamily A member 12)
- ABCB4 (ATP binding cassette subfamily B member 4)
- ATP11B (ATPase phospholipid transporting 11B (putative))
- MFSD2B (MFSD2 lysolipid transporter B, sphingolipid)
- ATP8A2 (ATPase phospholipid transporting 8A2)
- PLSCR2 (phospholipid scramblase 2)
- ABCB1 (ATP binding cassette subfamily B member 1)
- TMEM41B (transmembrane protein 41B)
- PTCH2 (patched 2)
- ATP10A (ATPase phospholipid transporting 10A (putative))
- RFT1 (RFT1 glycolipid translocator homolog)
- ATG9B (autophagy related 9B)
- TRPC5 (transient receptor potential cation channel subfamily C member 5)
- ABCA7 (ATP binding cassette subfamily A member 7)
- PLSCR4 (phospholipid scramblase 4)
- ABCG1 (ATP binding cassette subfamily G member 1)
- PLSCR3 (phospholipid scramblase 3)
- ATP9A (ATPase phospholipid transporting 9A)
- ABCA4 (ATP binding cassette subfamily A member 4)
- ABCC1 (ATP binding cassette subfamily C member 1 (ABCC1 blood group))
- ATP8B3 (ATPase phospholipid transporting 8B3)
- SERINC2 (serine incorporator 2)
- ATP10D (ATPase phospholipid transporting 10D (putative))
- STXBP1 (syntaxin binding protein 1)
- ABCA1 (ATP binding cassette subfamily A member 1)
- SLC66A2 (solute carrier family 66 member 2)
- XKR9 (XK related 9)
- P2RX7 (purinergic receptor P2X 7)
- SPNS2 (SPNS lysolipid transporter 2, sphingosine-1-phosphate)
- ANO6 (anoctamin 6)
- ANO7 (anoctamin 7)
- ATP8B4 (ATPase phospholipid transporting 8B4 (putative))
- CDC50B (cell division cycle 50 P4-ATPase accessory subunit B)
- ATP8B2 (ATPase phospholipid transporting 8B2)
- PITPNA (phosphatidylinositol transfer protein alpha)
- MFSD2A (MFSD2 lysolipid transporter A, lysophospholipid)
- PITPNM1 (phosphatidylinositol transfer protein membrane associated 1)
- ABCA2 (ATP binding cassette subfamily A member 2)
- VMP1 (vacuole membrane protein 1)
- ATP8A1 (ATPase phospholipid transporting 8A1)
- XRCC4 (X-ray repair cross complementing 4)
- XKR7 (XK related 7)
- PTCH1 (patched 1)
- PCTP (phosphatidylcholine transfer protein)
- ATP10B (ATPase phospholipid transporting 10B (putative))
- ANO9 (anoctamin 9)
- XKR8 (XK related 8)
- ANO3 (anoctamin 3)
- ABCA3 (ATP binding cassette subfamily A member 3)
- ATP8B1 (ATPase phospholipid transporting 8B1)
- PITPNB (phosphatidylinositol transfer protein beta)
- SERINC3 (serine incorporator 3)
- PLSCR1 (phospholipid scramblase 1)
- CLPTM1L (CLPTM1 like)
- CDC50A (cell division cycle 50 P4-ATPase accessory subunit A)
- FASLG (Fas ligand)
- XKR4 (XK related 4)
- VDAC2 (voltage dependent anion channel 2)
- SERINC5 (serine incorporator 5)
- SYT1 (synaptotagmin 1)
- ATP11C (ATPase phospholipid transporting 11C (ATP11C blood group))
- ANO4 (anoctamin 4)
- ATP9B (ATPase phospholipid transporting 9B)
- PITPNM2 (phosphatidylinositol transfer protein membrane associated 2)
- ANO5 (anoctamin 5)
- PLSCR5 (phospholipid scramblase family member 5)
- XKR6 (XK related 6)
- ATG9A (autophagy related 9A)
